Organism: Homo sapiens
Source: Harmonizome dataset GeneSigDB Published Gene Signatures
Set type: PubMedID
Association: gene-PubMedID associations by PubMedID of publication reporting gene signature
Measurement: association by data aggregation

Genes (19):
- IRAK1 (interleukin 1 receptor associated kinase 1)
- SURF1 (SURF1 cytochrome c oxidase assembly factor)
- STAT5A (signal transducer and activator of transcription 5A)
- LGALS3 (galectin 3)
- PRL (prolactin)
- PPARG (peroxisome proliferator activated receptor gamma)
- WT1 (WT1 transcription factor)
- ADAMTS2 (ADAM metallopeptidase with thrombospondin type 1 motif 2)
- ITGA7 (integrin subunit alpha 7)
- CEBPA (CCAAT enhancer binding protein alpha)
- LMO2 (LIM domain only 2)
- AKR7A2 (aldo-keto reductase family 7 member A2)
- CCND2 (cyclin D2)
- STAT5B (signal transducer and activator of transcription 5B)
- FLT3 (fms related receptor tyrosine kinase 3)
- SATB1 (SATB homeobox 1)
- DAP (death associated protein)
- DDB2 (damage specific DNA binding protein 2)
- GGA2 (golgi associated, gamma adaptin ear containing, ARF binding protein 2)

Gene list: 16849538-Table1b
Study: PMID:16849538
Link: http://genesigdb.org/genesigdb/signaturedetail.jsp?signatureId=16849538-Table1b
